Organism: Canis lupus familiaris
Source: Gene Ontology annotations
Aspect: cellular component
Evidence codes: IEA electronic annotation

Genes annotated directly: located in, IEA (26):
ECE1, SPRED2, SCGN, SLC30A8, SYTL4, RAB11FIP5, ECE2, KIF1A, KIF1B, VAMP7, ITPR2, RPH3AL, SLC30A5, SYT10, DBH, PTPRN, SYT3, SYT6, CDC50A, CPE, ITPR1, PAM, ITPR3, SCG3, SORL1,
SNTB2

Further genes annotated to more specific terms (127):
- AFTPH (aftiphilin)
- SYT8 (synaptotagmin 8)
- ATP6V1F (ATPase H+ transporting V1 subunit F)
- ATP6V0A1 (ATPase H+ transporting V0 subunit a1)
- ATM (ATM serine/threonine kinase)
- SEC31B (SEC31 homolog B, COPII coat complex component)
- SLC18B1 (solute carrier family 18 member B1)
- SYT13 (synaptotagmin 13)
- STX10 (syntaxin 10)
- STX12 (syntaxin 12)
- SAR1A (secretion associated Ras related GTPase 1A)
- SYNGR4 (synaptogyrin 4)
- RAB3A (RAB3A, member RAS oncogene family)
- PTPRS (protein tyrosine phosphatase receptor type S)
- PDCD6 (programmed cell death 6)
- AP4B1 (adaptor related protein complex 4 subunit beta 1)
- ATP6V1B2 (ATPase H+ transporting V1 subunit B2)
- SREBF2 (sterol regulatory element binding transcription factor 2)
- SYN1 (synapsin I)
- OTOF (otoferlin)
- SCAMP5 (secretory carrier membrane protein 5)
- SYNRG (synergin gamma)
- SLC9B2 (solute carrier family 9 member B2)
- ATP6V1G1 (ATPase H+ transporting V1 subunit G1)
- ATP6V1G3 (ATPase H+ transporting V1 subunit G3)
- SYNGR1 (synaptogyrin 1)
- SYNGR3 (synaptogyrin 3)
- GPR151 (G protein-coupled receptor 151)
- SLC35G2 (solute carrier family 35 member G2)
- SYPL2 (synaptophysin like 2)
- LOC119868890 (dynamin-1-like protein)
- ATP6V0C (ATPase H+ transporting V0 subunit c)
- SLC17A7 (solute carrier family 17 member 7)
- CLBA1 (clathrin binding box of aftiphilin containing 1)
- LAMP5 (lysosomal associated membrane protein family member 5)
- AP1S2 (adaptor related protein complex 1 subunit sigma 2)
- PEF1 (penta-EF-hand domain containing 1)
- SEC24C (SEC24 homolog C, COPII coat complex component)
- ATP6V1C1 (ATPase H+ transporting V1 subunit C1)
- AP1S1 (adaptor related protein complex 1 subunit sigma 1)
- LOC119866770
- SYNDIG1 (synapse differentiation inducing 1)
- SEC23B (SEC23 homolog B, COPII coat complex component)
- AMPH (amphiphysin)
- DTNBP1 (dystrobrevin binding protein 1)
- CLTC (clathrin heavy chain)
- RAB26 (RAB26, member RAS oncogene family)
- SAR1B (secretion associated Ras related GTPase 1B)
- SYP (synaptophysin)
- STX17 (syntaxin 17)
- SYT12 (synaptotagmin 12)
- SEC23IP (SEC23 interacting protein)
- LRRK2 (leucine rich repeat kinase 2)
- SREBF1 (sterol regulatory element binding transcription factor 1)
- RASSF9 (Ras association domain family member 9)
- SV2B (synaptic vesicle glycoprotein 2B)
- RPH3A (rabphilin 3A)
- SLC18A1 (solute carrier family 18 member A1)
- SEC24D (SEC24 homolog D, COPII coat complex component)
- ATP6AP2 (ATPase H+ transporting accessory protein 2)
- TAFA4 (TAFA chemokine like family member 4)
- TMEM163 (transmembrane protein 163)
- SCAP (SREBF chaperone)
- SNCA (synuclein alpha)
- SEC24A (SEC24 homolog A, COPII coat complex component)
- SEC16A (SEC16 homolog A, endoplasmic reticulum export factor)
- MCTP1 (multiple C2 and transmembrane domain containing 1)
- STX1A (syntaxin 1A)
- SYNGR2 (synaptogyrin 2)
- MCTP2 (multiple C2 and transmembrane domain containing 2)
- UNC13C (unc-13 homolog C)
- SEC16B (SEC16 homolog B, endoplasmic reticulum export factor)
- A0A8I3RU45
- SEC31A (SEC31 homolog A, COPII coat complex component)
- UNC13A (unc-13 homolog A)
- A0A8I3N6N7
- CLTCL1 (clathrin heavy chain like 1)
- SV2A (synaptic vesicle glycoprotein 2A)
- A0A8I3PF02
- SVOP (SV2 related protein)
- GABRA2 (gamma-aminobutyric acid type A receptor subunit alpha2)
- SYT2 (synaptotagmin 2)
- A0A8I3MI36
- SYN2 (synapsin II)
- RAB7A (RAB7A, member RAS oncogene family)
- SYN3 (synapsin III)
- SEC13 (SEC13 homolog, nuclear pore and COPII coat complex component)
- SYT5 (synaptotagmin 5)
- BORCS5 (BLOC-1 related complex subunit 5)
- SV2C (synaptic vesicle glycoprotein 2C)
- VMA21 (vacuolar ATPase assembly factor VMA21)
- SYT1 (synaptotagmin 1)
- SYT7 (synaptotagmin 7)
- SLC32A1 (solute carrier family 32 member 1)
- CLTB (clathrin light chain B)
- UNC13B (unc-13 homolog B)
- TMED7 (transmembrane p24 trafficking protein 7)
- SLC17A8 (solute carrier family 17 member 8)
- SLC35D3 (solute carrier family 35 member D3)
- VTI1A
- SEMA4C (semaphorin 4C)
- SLC18A2 (solute carrier family 18 member A2)
- LOC119868747 (AP-1 complex subunit sigma-2-like)
- USO1
- ATP2B1 (ATPase plasma membrane Ca2+ transporting 1)
- GOSR2 (golgi SNAP receptor complex member 2)
- SLC18A3 (solute carrier family 18 member A3)
- SYNPR (synaptoporin)
- RAB5A (RAB5A, member RAS oncogene family)
- DOC2A (double C2 domain alpha)
- ATP6V1G2 (ATPase H+ transporting V1 subunit G2)
- CLTA (clathrin light chain A)
- PHAF1 (phagosome assembly factor 1)
- SYPL1 (synaptophysin like 1)
- AP1G2 (adaptor related protein complex 1 subunit gamma 2)
- AP1M2 (adaptor related protein complex 1 subunit mu 2)
- PHLPP2 (PH domain and leucine rich repeat protein phosphatase 2)
- SLC17A6 (solute carrier family 17 member 6)
- SLC17A5 (solute carrier family 17 member 5)
- SEC24B (SEC24 homolog B, COPII coat complex component)
- SLC35F1 (solute carrier family 35 member F1)
- SLC30A3 (solute carrier family 30 member 3)
- CPLX3 (complexin 3)
- SCAMP1 (secretory carrier membrane protein 1)
- VTI1B
- DNM1L (dynamin 1 like)
- SEC23A (SEC23 homolog A, COPII coat complex component)

GO term: transport vesicle membrane
The lipid bilayer surrounding a transport vesicle.
Identifier: GO:0030658
Synonyms: constitutive secretory pathway transport vesicle membrane
Parent terms: is a cytoplasmic vesicle membrane; is a bounding membrane of organelle; part of transport vesicle
Child terms with annotated genes: ER to Golgi transport vesicle membrane (30); trans-Golgi network transport vesicle membrane (16); cytoplasmic side of transport vesicle membrane (1); exocytic vesicle membrane (85)
